PMC8390679-41467 2021 25186 MOESM5 ESM.xlsx-KDM5B-Unnamed 8 KDM5B
Homo sapiens, Enrichr library Rummagene transcription factors

Study: PMC8390679
Set type: gene sets mined from supplementary tables of open-access papers
Resource: https://rummagene.com/

Genes (111):
RALA PCNT PBRM1 CADPS CPE ARHGEF2 USP48 PPIE NDUFAF3 ZNHIT6 AP1S1 UBXN11 RSBN1 MAP3K1 DHX15 TRAIP HNRNPA2B1 ZBTB48 TESK2 SLC2A1 CENPF TYW1B FAM20B SRD5A1 TMA7B
CCNL1 TNIK UBE3C U2SURP FLAD1 SYTL1 SUB1 ALCAM METTL6 RGS2 ATP2B4 TCAIM BET1 PTPN12 STAG1 RWDD3 CERS2 BROX BRDT NME7 KPNA6 DENND4B CD53 SPATA6 EXOG
MKRN2 POC5 TYW1 LAMTOR3 POLR2H USO1 ETFDH ACSL1 TMEM59 NDUFB4 UBE2H SUMO2 NUDT9 TTC14 RCAN1 FASTKD4 ANP32E PRPF38B WRAP73 ZMYM4 FASTK ZNF12 MDH2 PSMG3 IGSF9
MTHFR WASL ALG6 TMA7 CACNA2D2 CCNB1 CRYZ RAB29 CBLL2 SNX13 ZCWPW1 CBLL1 TRNT1 OTUD4 DEDD ANKRD50 HES1 ARHGEF5 CTNNBIP1 APP PYCR2 CRMP1 SYF2 OSCP1 RNF115
AGRN DYNC1LI1 RBM47 PLCXD3 OGG1 CCDC12 B3GALNT2 RBBP4 NIPAL1 GMEB1 ATP13A2
